Factor: Timeless (timeless circadian clock 1)
Species: Mus musculus
Database: ChIP-Atlas target genes
Method: ChIP-seq peaks within 1 kb of the transcription start site, averaged over public experiments; at most 1,000 genes are listed

Genes ranked by mean peak score (43):
Asmt, Dux, Bod1, Gm14625, Tmem267, Stk32c, Slc51b, Sfi1, Dock9, Commd6, D830030K20Rik, Spata31e2, Ccr1l1, Adh6a, Ccr3, Ugt1a1, Paip1, Vmn1r81, Or5g26, Ckap5, Tex28, Slc43a3, Or5b119, Zfp354c, Sprr2a2,
Sprr2a1, Or7a42, Adh4, Apol7a, 4930512M02Rik, Rdh9, Snx25, Slc5a11, Or51ab3, Spire1, Garin1a, Mrpl44, Rcn2, Cd48, Gm10408, Trio, Pdcd1lg2, Dio3
